# ribonucleoside triphosphate phosphatase activity

Organism: Arabidopsis thaliana
Source: Gene Ontology annotations
Aspect: molecular function
Further genes annotated only to more specific terms: 768
Evidence codes: IEA electronic annotation

Catalysis of the reaction: a ribonucleoside triphosphate + H2O = a ribonucleoside diphosphate + H+ + phosphate.

Genes annotated directly (1):
- AT5G66005 (uncharacterized protein): enables, IEA

Identifier: GO:0017111
Synonyms: NTPase activity
Parent terms: is a pyrophosphatase activity
Child terms with annotated genes: GTPase activity (235); ATP hydrolysis activity (533)
